Organism: Rattus norvegicus
Source: Rat Genome Database disease ontology annotations
Evidence codes: IEP expression pattern; ISO sequence orthology

Genes annotated directly (2):
- Edn1 (endothelin 1): IEP PMID:10217661
- Mthfr (methylenetetrahydrofolate reductase): ISO PMID:16760910

Further genes annotated to more specific terms (3):
Cd40, Apoc3, Sod1

Disease: renal artery disease
Pathological processes in any of the renal blood vessels
Identifier: DOID:2388
Synonyms: renal vascular disease; renal vascular diseases; renal vascular disorder; vascular disorder of kidney
Parent terms: is a artery disease; is a peripheral vascular disease; is a kidney disease
Child terms with annotated genes: renal artery obstruction (3)
